# increased white adipose tissue amount

Organism: Mus musculus (genes given as human orthologs)
Source: Harmonizome dataset MPO Gene-Phenotype Associations
Set type: phenotype
Association: gene-phenotype associations from phenotyping studies of knockout mice
Measurement: association by various assays depending on phenotype

increased quantity of fat-storing cells/tissue (Mammalian Phenotype Ontology, MP_0000008)

Genes (38):
- ADIPOR1 (adiponectin receptor 1)
- ALMS1 (ALMS1 centrosome and basal body associated protein)
- ANKRD26 (ankyrin repeat domain 26)
- APOC3 (apolipoprotein C3)
- BBS4 (Bardet-Biedl syndrome 4)
- BRS3 (bombesin receptor subtype 3)
- CES1 (carboxylesterase 1)
- CRTC1 (CREB regulated transcription coactivator 1)
- CSHL1 (chorionic somatomammotropin hormone like 1)
- ESR1 (estrogen receptor 1)
- FEN1 (flap structure-specific endonuclease 1)
- FFAR4 (free fatty acid receptor 4)
- FGF21 (fibroblast growth factor 21)
- FGL1 (fibrinogen like 1)
- GDF15 (growth differentiation factor 15)
- GHR (growth hormone receptor)
- GNAS (GNAS complex locus)
- GPRC6A (G protein-coupled receptor class C group 6 member A)
- HDC (histidine decarboxylase)
- HRH1 (histamine receptor H1)
- HTR2C (5-hydroxytryptamine receptor 2C)
- IL18 (interleukin 18)
- KDM3A (lysine demethylase 3A)
- LEP (leptin)
- NCOR2 (nuclear receptor corepressor 2)
- NOS3 (nitric oxide synthase 3)
- NPY6RP (neuropeptide Y receptor Y6, pseudogene)
- NTSR1 (neurotensin receptor 1)
- PCSK1 (proprotein convertase subtilisin/kexin type 1)
- PNPLA2 (patatin like domain 2, triacylglycerol lipase)
- PPARG (peroxisome proliferator activated receptor gamma)
- PRLH (prolactin releasing hormone)
- PYY (peptide YY)
- RAI1 (retinoic acid induced 1)
- SIM1 (SIM bHLH transcription factor 1)
- TBC1D1 (TBC1 domain family member 1)
- TERF2IP (TERF2 interacting protein)
- WRN (WRN RecQ like helicase)

Link: http://www.informatics.jax.org/searches/Phat.cgi?id=MP:0000008
